Gene list: histone H4K8 acetyltransferase activity
Species: Homo sapiens
Database: Harmonizome dataset GO Molecular Function Annotations 2023
Description: Catalysis of the reaction: acetyl-CoA + histone H4 L-lysine (position 8) = CoA + histone H4 N6-acetyl-L-lysine (position 8). (Gene Ontology, GO_0043996)
Link: http://amigo.geneontology.org/amigo/term/GO:0043996
Set type: molecular function
Association: gene-molecular function associations from curated gene annotations
Measurement: association by literature curation

Genes (11):
- BRD1 (bromodomain containing 1)
- BRPF1 (bromodomain and PHD finger containing 1)
- BRPF3 (bromodomain and PHD finger containing 3)
- ING3 (inhibitor of growth family member 3)
- ING4 (inhibitor of growth family member 4)
- JADE1 (jade family PHD finger 1)
- JADE2 (jade family PHD finger 2)
- KAT6A (lysine acetyltransferase 6A)
- KAT7 (lysine acetyltransferase 7)
- KAT8 (lysine acetyltransferase 8)
- MEAF6 (MYST/Esa1 associated factor 6)
